Gene list: HP_ABNORMAL_MALE_URETHRAL_MEATUS_MORPHOLOGY
Species: Homo sapiens
Database: MSigDB 2026.2.Hs, Human Phenotype Ontology
Description: Abnormal male urethral meatus morphology
Exact source: HP:0032076

Members (422):
WDR35, WWOX, SAMD9, NIPBL, DACT1, SLC31A1, B3GLCT, HOXA13, ATP6AP2, KDM6A, TBX6, BICRA, ACBD6, PRPS1, KIAA0586, RPL18, WBP4, FLNA, CEP152, FANCA, NDUFA6, ANKRD11, CUL7, FGD1, MYMK,
NDUFB7, MYMX, PLAG1, DHX37, ADAT3, RAD51, CDC45, IKZF2, SOX2, BRCA1, RPS26, GP1BB, SALL1, XRCC2, SETD5, HES7, NSD1, RFWD3, RIPPLY2, RPL31, SIAH1, ALG12, NEB, FGFR1, SLX4,
JKAMP, GPC3, RAC1, GPC4, RPL35A, MYH3, SPRED1, TOP2B, PSMD12, NOTCH2, POR, FIG4, CASZ1, HYLS1, SIX6, MED12, FANCC, MAD2L2, FANCG, MTM1, CCDC8, RBBP8, RPS20, PDE4D, NPM1,
RPL8, COLEC11, MAMLD1, WNT4, NDUFS4, GINS3, RPL10, CARS1, KLHL41, BRAF, HUWE1, SOX9, MKKS, CDCA7, ADA2, KLF1, HDAC8, SMARCE1, EVC, RPS24, ZMIZ1, FOXC1, DNAJC19, PEX6, TRIP13,
COMT, HIRA, RAD21, RAD51C, SYNGAP1, KMT2D, RPL26, IGF2, CLMP, FANCF, AR, CDC6, FANCE, RPS29, THOC6, DYRK1A, MAX, OGT, DVL1, FRAS1, VPS35L, CUL4B, GLI1, PUM1, ZMYM2,
CDT1, UBE4B, ERCC4, KLHL40, CILK1, SPEN, FGFRL1, MAU2, TRIM8, SRY, WNT5A, GATAD2B, RERE, PARN, AFF4, ARX, POLE, PDPN, SRD5A2, NDUFA8, USB1, SRCAP, HSD17B3, RTEL1, LMOD3,
RPS28, MAPRE2, HBA1, KDM6B, PUF60, EP300, DKC1, ACTA1, KDM3B, FBXL4, SMARCB1, NR0B1, DPP9, ATRX, RPL9, PNPLA6, RLIM, BCOR, HSPG2, PEX1, ARVCF, VAC14, SLC25A10, NOP10, ARID1A,
OTUD5, CPLX1, PEX13, LSS, NAA10, ZEB2, BBS2, GMNN, NDUFB11, MECP2, ORC6, FANCD2, RSPO1, ARCN1, TUBB, BRD4, DPYSL5, ROR2, KRAS, TFAP2A, UBE2T, KIF7, EHMT1, ZMYM3, BDNF,
RPS15A, CDC42BPB, MAB21L1, RPS27, HEATR3, ESCO2, PRKACA, MTOR, PIEZO2, FREM2, RREB1, SMARCD1, PSPH, KIAA0753, GLI3, SMARCA4, ZFX, MYRF, FAAP100, TYMS, CCDC22, PEX16, CYP21A2, PALB2, CYB5A,
HBA2, PQBP1, PEX14, GRIP1, EPG5, MSL2, MCTP2, GNA11, LMNA, COL3A1, PIGG, ARL6IP6, UBA1, SMS, GFM1, WT1, MED25, UBR1, SOX11, SETBP1, OBSL1, CHRNG, ERMARD, SMG8, FOCAD,
MAB21L2, DPF2, RPL5, DIS3L2, CYP11A1, MED12L, PIGN, SMCHD1, CDKN1C, SEC24C, TP63, KCNK3, PRKCZ, UBE2A, FGFR2, TMEM63A, PEX2, VAMP7, WNT7A, UFD1, EFNB1, LUZP1, PTPRF, DHRS3, RPL27,
PRDM16, GRB10, ORC4, PEX26, HNRNPH1, RAF1, SSR4, PEX5, CTC1, ABL1, FOXF1, RNU12, ORC1, WRAP53, TSR2, CDC42, FANCB, FAT4, NHP2, MAP2K1, SCUBE3, APC2, RPL15, MARK2, FANCL,
REST, SMARCA2, EVC2, ISL1, ATR, DVL3, KAT6B, KAT5, KDM5B, TSHZ3, DYNC2LI1, MAN2B2, H4C11, USP9X, CTR9, PPP1R12A, RPL11, SKI, PRKACB, ARID2, BUB1B, NSD2, CSPP1, KDM1A, LETM1,
DLL3, RPS19, SMARCC2, GABRD, POU6F2, TERT, NR5A1, SUCLG1, ARID1B, B9D2, ACD, PEX10, TMEM94, SKIC3, HOXD13, CREBBP, CTBP1, LSM7, SIN3A, PEX11B, LFNG, HMGA2, SPTBN1, POLR3A, CDH11,
TTC8, HNF1B, KCNAB2, DOT1L, RPS7, TMEM70, ZMPSTE24, PAICS, COLEC10, RPS10, RPL35, TRIM28, MBTPS2, PEX12, CACHD1, C2CD3, TONSL, ZNF699, KIFBP, DCHS1, LRPPRC, MID1, ZFPM2, FANCM, FANCI,
SOX4, PTDSS1, COX7B, COG1, RTTN, GATA1, PCNT, PITX2, NELFA, PTBP1, SMC3, SMC1A, SMAD4, H19, PEX3, FZD2, DHCR7, FRYL, GATA4, FDFT1, TERC, TBX22, BRCA2, TBX1, PTPN11,
ALDH3A2, CHRNA3, BRIP1, HCCS, RNU5B-1, NKX2-1, PAX6, CYP17A1, MAP3K1, CUX1, RPS17, MMP23B, PIGA, PEX19, HSD3B2, TAPT1, TINF2, TCF12, MESP2, JMJD1C, STAR, WASHC5
